Organism: Homo sapiens
Source: miEAA, MNDR precursor

microRNAs (421):
hsa-let-7b hsa-let-7c hsa-let-7d hsa-let-7e hsa-let-7g hsa-let-7i hsa-mir-100 hsa-mir-106a hsa-mir-106b hsa-mir-107 hsa-mir-10a hsa-mir-10b hsa-mir-1179 hsa-mir-1180 hsa-mir-1181 hsa-mir-1183 hsa-mir-1202 hsa-mir-1207 hsa-mir-122 hsa-mir-1224 hsa-mir-1227 hsa-mir-1228 hsa-mir-1229 hsa-mir-1231 hsa-mir-1234
hsa-mir-1236 hsa-mir-1245a hsa-mir-1245b hsa-mir-1246 hsa-mir-1247 hsa-mir-1249 hsa-mir-1256 hsa-mir-1258 hsa-mir-125a hsa-mir-126 hsa-mir-1260a hsa-mir-1266 hsa-mir-127 hsa-mir-1271 hsa-mir-1273c hsa-mir-1275 hsa-mir-1286 hsa-mir-1287 hsa-mir-1290 hsa-mir-1293 hsa-mir-1296 hsa-mir-1297 hsa-mir-1299 hsa-mir-1301 hsa-mir-1303
hsa-mir-1305 hsa-mir-130a hsa-mir-130b hsa-mir-132 hsa-mir-1322 hsa-mir-1323 hsa-mir-133a-1 hsa-mir-133a-2 hsa-mir-134 hsa-mir-135b hsa-mir-136 hsa-mir-137 hsa-mir-139 hsa-mir-140 hsa-mir-141 hsa-mir-142 hsa-mir-143 hsa-mir-144 hsa-mir-145 hsa-mir-1469 hsa-mir-146a hsa-mir-146b hsa-mir-1471 hsa-mir-147a hsa-mir-147b
hsa-mir-148a hsa-mir-148b hsa-mir-149 hsa-mir-150 hsa-mir-151a hsa-mir-151b hsa-mir-152 hsa-mir-154 hsa-mir-155 hsa-mir-15a hsa-mir-15b hsa-mir-17 hsa-mir-181c hsa-mir-181d hsa-mir-182 hsa-mir-1827 hsa-mir-183 hsa-mir-184 hsa-mir-185 hsa-mir-186 hsa-mir-187 hsa-mir-188 hsa-mir-18a hsa-mir-18b hsa-mir-1909
hsa-mir-190a hsa-mir-190b hsa-mir-191 hsa-mir-1915 hsa-mir-192 hsa-mir-193a hsa-mir-193b hsa-mir-195 hsa-mir-196b hsa-mir-197 hsa-mir-198 hsa-mir-199a-1 hsa-mir-199a-2 hsa-mir-199b hsa-mir-19a hsa-mir-200a hsa-mir-200b hsa-mir-200c hsa-mir-202 hsa-mir-204 hsa-mir-205 hsa-mir-206 hsa-mir-208a hsa-mir-208b hsa-mir-20a
hsa-mir-20b hsa-mir-21 hsa-mir-210 hsa-mir-211 hsa-mir-2110 hsa-mir-212 hsa-mir-214 hsa-mir-215 hsa-mir-216a hsa-mir-216b hsa-mir-217 hsa-mir-22 hsa-mir-221 hsa-mir-222 hsa-mir-223 hsa-mir-224 hsa-mir-2355 hsa-mir-23a hsa-mir-23b hsa-mir-25 hsa-mir-26b hsa-mir-27a hsa-mir-27b hsa-mir-28 hsa-mir-2861
hsa-mir-296 hsa-mir-297 hsa-mir-298 hsa-mir-299 hsa-mir-29a hsa-mir-29c hsa-mir-300 hsa-mir-301a hsa-mir-301b hsa-mir-302a hsa-mir-302b hsa-mir-302c hsa-mir-302d hsa-mir-302e hsa-mir-302f hsa-mir-30a hsa-mir-30b hsa-mir-30d hsa-mir-30e hsa-mir-31 hsa-mir-3148 hsa-mir-3151 hsa-mir-3163 hsa-mir-3186 hsa-mir-3196
hsa-mir-32 hsa-mir-320a hsa-mir-320e hsa-mir-323a hsa-mir-323b hsa-mir-324 hsa-mir-325 hsa-mir-326 hsa-mir-328 hsa-mir-330 hsa-mir-331 hsa-mir-335 hsa-mir-337 hsa-mir-338 hsa-mir-339 hsa-mir-33a hsa-mir-33b hsa-mir-340 hsa-mir-342 hsa-mir-345 hsa-mir-346 hsa-mir-34a hsa-mir-34b hsa-mir-34c hsa-mir-361
hsa-mir-362 hsa-mir-363 hsa-mir-365a hsa-mir-365b hsa-mir-367 hsa-mir-369 hsa-mir-370 hsa-mir-371a hsa-mir-372 hsa-mir-373 hsa-mir-374a hsa-mir-374b hsa-mir-375 hsa-mir-376b hsa-mir-376c hsa-mir-377 hsa-mir-378a hsa-mir-378b hsa-mir-378c hsa-mir-378e hsa-mir-378f hsa-mir-378g hsa-mir-378h hsa-mir-378i hsa-mir-379
hsa-mir-381 hsa-mir-382 hsa-mir-383 hsa-mir-384 hsa-mir-3940 hsa-mir-409 hsa-mir-410 hsa-mir-411 hsa-mir-421 hsa-mir-422a hsa-mir-423 hsa-mir-424 hsa-mir-425 hsa-mir-4257 hsa-mir-429 hsa-mir-4306 hsa-mir-431 hsa-mir-432 hsa-mir-433 hsa-mir-448 hsa-mir-449a hsa-mir-449b hsa-mir-449c hsa-mir-450b hsa-mir-451a
hsa-mir-451b hsa-mir-452 hsa-mir-454 hsa-mir-455 hsa-mir-483 hsa-mir-484 hsa-mir-485 hsa-mir-487a hsa-mir-487b hsa-mir-488 hsa-mir-489 hsa-mir-490 hsa-mir-491 hsa-mir-492 hsa-mir-493 hsa-mir-494 hsa-mir-495 hsa-mir-497 hsa-mir-498 hsa-mir-499a hsa-mir-499b hsa-mir-500a hsa-mir-500b hsa-mir-501 hsa-mir-502
hsa-mir-503 hsa-mir-504 hsa-mir-505 hsa-mir-506 hsa-mir-507 hsa-mir-508 hsa-mir-510 hsa-mir-511 hsa-mir-513b hsa-mir-513c hsa-mir-517a hsa-mir-517c hsa-mir-518b hsa-mir-518c hsa-mir-518e hsa-mir-518f hsa-mir-519b hsa-mir-519c hsa-mir-519d hsa-mir-519e hsa-mir-520a hsa-mir-520b hsa-mir-520c hsa-mir-520d hsa-mir-520e
hsa-mir-520f hsa-mir-520g hsa-mir-520h hsa-mir-522 hsa-mir-523 hsa-mir-524 hsa-mir-525 hsa-mir-526b hsa-mir-527 hsa-mir-532 hsa-mir-539 hsa-mir-542 hsa-mir-544a hsa-mir-544b hsa-mir-545 hsa-mir-548b hsa-mir-548c hsa-mir-551a hsa-mir-552 hsa-mir-557 hsa-mir-561 hsa-mir-564 hsa-mir-567 hsa-mir-569 hsa-mir-570
hsa-mir-571 hsa-mir-572 hsa-mir-574 hsa-mir-575 hsa-mir-577 hsa-mir-582 hsa-mir-583 hsa-mir-584 hsa-mir-589 hsa-mir-590 hsa-mir-591 hsa-mir-592 hsa-mir-593 hsa-mir-595 hsa-mir-596 hsa-mir-598 hsa-mir-599 hsa-mir-600 hsa-mir-601 hsa-mir-602 hsa-mir-603 hsa-mir-605 hsa-mir-608 hsa-mir-610 hsa-mir-611
hsa-mir-612 hsa-mir-614 hsa-mir-615 hsa-mir-616 hsa-mir-617 hsa-mir-619 hsa-mir-621 hsa-mir-622 hsa-mir-624 hsa-mir-625 hsa-mir-627 hsa-mir-628 hsa-mir-629 hsa-mir-630 hsa-mir-632 hsa-mir-633 hsa-mir-635 hsa-mir-636 hsa-mir-637 hsa-mir-638 hsa-mir-640 hsa-mir-641 hsa-mir-642a hsa-mir-642b hsa-mir-646
hsa-mir-647 hsa-mir-648 hsa-mir-650 hsa-mir-652 hsa-mir-654 hsa-mir-655 hsa-mir-657 hsa-mir-658 hsa-mir-659 hsa-mir-660 hsa-mir-661 hsa-mir-662 hsa-mir-663a hsa-mir-663b hsa-mir-668 hsa-mir-671 hsa-mir-675 hsa-mir-708 hsa-mir-711 hsa-mir-718 hsa-mir-744 hsa-mir-758 hsa-mir-760 hsa-mir-765 hsa-mir-766
hsa-mir-767 hsa-mir-769 hsa-mir-873 hsa-mir-874 hsa-mir-885 hsa-mir-9-1 hsa-mir-9-2 hsa-mir-9-3 hsa-mir-922 hsa-mir-92b hsa-mir-93 hsa-mir-933 hsa-mir-935 hsa-mir-938 hsa-mir-942 hsa-mir-944 hsa-mir-95 hsa-mir-96 hsa-mir-98 hsa-mir-99a hsa-mir-99b

microRNA set: Myocytes cardiac
